# regulation of cardioblast differentiation

Organism: Homo sapiens
Source: Harmonizome dataset GO Biological Process Annotations 2023
Set type: biological process
Association: gene-biological process associations from curated gene annotations
Measurement: association by literature curation

Any process that modulates the frequency, rate or extent of cardioblast differentiation, the process in which a relatively unspecialized mesodermal cell acquires the specialized structural and/or functional features of a cardioblast. A cardioblast is a cardiac precursor cell. It is a cell that has been committed to a cardiac fate, but will undergo more cell division rather than terminally differentiating. (Gene Ontology, GO_0051890)

Genes (4):
DHX36, NKX2-5, TGFB2, TBX5

Link: http://amigo.geneontology.org/amigo/term/GO_0051890
